Organism: Homo sapiens
Source: Enrichr
Each entry lists genes mapped to variants associated with a trait.

LOBE ATTACHMENT (RATER-SCORED OR SELF-REPORTED): SP5, ADGRG6, FOXL2, PAX9, MRPS22, ARHGAP21, NKX2-8, KIAA1217
ACUTE LYMPHOBLASTIC LEUKEMIA (B-CELL PRECURSOR): CEBPE, ARID5B, PIP4K2A, GATA3, IKZF1
RESPONSE TO TOCILIZUMAB IN RHEUMATOID ARTHRITIS: ENOX1, PSMA4, SPSB1, N4BP1, RCHY1, SLC6A11, MDGA2, ETFA
IMMUNE REPONSE TO SMALLPOX (SECRETED TNF-ALPHA): SLC4A5, SLC6A20, CAMKMT, PUS7L, IRAK4
CAFFEINE METABOLISM (PLASMA PARAXANTHINE LEVEL): MIA, CYP2A6, NUMBL, COQ8B, ITPKC, SNRPA
SEVERE GINGIVAL INFLAMMATION: ACVR1, UPP2, NRXN1, ASIC2, PHGDH
COAGULATION FACTOR LEVELS: OBP2A, VWF, ADAMTS13, OBP2B, SURF6, MED22, ABO, STKLD1
T-CELL IMMUNOGLOBULIN AND MUCIN DOMAIN 1 LEVELS: HAVCR1, PTGFRN, ITK, CYFIP2, ADAM19, SGCD, ABCA8
LIVER FIBROSIS (TOTAL HEPATIC COLLAGEN CONTENT): LDB2, ZWINT, TPTE2, TENT5A, BCAR3, EMX2
ENDOMETRIAL CANCER (NON-ENDOMETRIOID HISTOLOGY): SGCZ, MBOAT1, PCDH10, PRICKLE1, CDKN3, EXT1
CYTOMEGALOVIRUS ANTIBODY RESPONSE: CRACR2A, MCPH1, CD53, TTC7B, AGBL1, FREM2
CHILDHOOD STEROID-SENSITIVE NEPHROTIC SYNDROME: PARM1, CALHM6, HLA-DQB1, BTNL2, HLA-DRB1, HLA-DQA1
ISCHEMIC STROKE (LARGE ARTERY ATHEROSCLEROSIS): CDKN2C, FAF1, TSPAN2, HDAC9, SLCO1B1
BETA2-GLYCOPROTEIN I (BETA2-GPI) PLASMA LEVELS: SCUBE2, CDH4, CEP112, SLC25A28, ELF5, CDH10, APOH, CDH9
COLORECTAL CANCER (CALCIUM INTAKE INTERACTION): TENM3, EPB41L2, AGA, TMEM200A, CCSER1
CAFFEINE METABOLISM (PLASMA THEOBROMINE LEVEL): MIA, CYP2A6, NUMBL, COQ8B, ITPKC, SNRPA
LATERAL ORBITAL FRONTAL CORTEX VOLUME: KIF1B, DAB1, SLC14A2, RFTN1, ACSS3
COLD MEDICINE-RELATED SJS/TEN WITH SEVERE OCULAR COMPLICATIONS: ZNF423, NPTN, CNEP1R1, REC114, CD276
PSORIASIS OR T2D (TRANS-DISEASE META-ANALYSIS): PRDX5, STAT3, RIGI, CHUK, SPRED2
GUT MICROBIOTA RELATIVE ABUNDANCE (SUTTERELLA): NREP, OPCML, ZNF682, MUC22, IRAG1, IQGAP2, PARD3
BODY MASS INDEX AND FASTING GLUCOSE (PAIRWISE): ADCY5, TCF7L2, PCSK1, ADCY9, ARAP1
COMPOSITE IMMUNOGLOBULIN TRAIT (IGA X IGG/IGM): PDHB, LAMA3, ZNRF3, TRAF3, BCL2L11, CUX2, ARHGAP45, ATP2B4
SYSTEMIC SCLEROSIS (ANTI-CENTROMERE-POSITIVE): IRF5, FCGR3B, TNPO3, STAT4, PARVB, IRF8, FCGR2C
HANDEDNESS (NON-RIGHT-HANDED VS RIGHT-HANDED): TUBB, FLOT1, MICB, MAPT, WNT3
RATE OF VENTRICULAR ENLARGEMENT: SIAH3, GALNT18, NKAIN2, SRCIN1, ABCC1, TBC1D2
BRANCHED-CHAIN AMINO ACID LEVELS (ISOLEUCINE): DDX19A, PPM1K, TRMT61A, GCKR, CBLN1
THYROID CANCER (PAPILLARY, RADIATION-RELATED): FOXE1, TMOD1, TRMO, TSTD2, XPA, HEMGN, NCBP1
BONE MINERAL DENSITY (PAEDIATRIC, UPPER LIMB): TNFSF11, GALNT3, WNT4, CENPW, CPED1, FAM3C, WNT16, RSPO3
ANTI-CHLAMYDIA TRACHOMATIS IGG SEROPOSITIVITY: NCK2, PRKG1, MT1X, NPSR1, CENPE
BRONCHOPULMONARY DYSPLASIA IN PRETERM INFANTS: RIMBP2, NBL1, STK32C, MDGA2, ABAT, RASGRP3, EML6
FACIAL PIGMENTATION MEASUREMENT (POLAR LIGHT): PPARGC1B, BNC2, CDKN2B, PTGDR, MC1R, MFSD12
NICOTINE METABOLITE RATIO IN CURRENT SMOKERS: CYP2A13, EGLN2, CYP2A6, CYP2B6, CYP2A7, TSPYL5, MTDH
ELECTROENCEPHALOGRAPHIC TRAITS IN ALCOHOLISM: PRR5, SPINDOC, KCNJ6, ARHGAP8, RIPOR2
LIVER ENZYME LEVELS (ASPARTATE TRANSAMINASE): ST6GALNAC3, CELF2, ADAMTS9, THSD7B, ROBO1, GOT1
RESPONSE TO CYTIDINE ANALOGUES (GEMCITABINE): NIPSNAP3A, TGFBI, ANGPT2, DOCK1, DOK6, MAPK10, CLDN23
SOLUBLE INTERLEUKIN-2 RECEPTOR SUBUNIT ALPHA: BABAM2, IL2RA, FOSL2, RBM17, IL15RA, ADK
PLASMA FACTOR VII ACTIVATING PROTEASE LEVELS: NRAP, ADCY2, METTL25, USP10, HABP2
GUT MICROBIOTA ALPHA DIVERSITY (CHAO1 INDEX): ROBO2, KIF16B, IGFBP2, ADCY9, RUNX1, TMEM178B
POLYCYSTIC OVARY SYNDROME (ADJUSTED FOR AGE): TTC28, DENND1A, ZBTB16, MYO10, FSHB
SKIN AGING MEASUREMENT: ARHGEF7, MYH11, SHC4, KIDINS220, PEX3

Collection: GWAS Catalog 2025
